Organism: Aspergillus nidulans FGSC A4
Source: Gene Ontology annotations
Aspect: cellular component
Evidence codes: IBA biological aspect of ancestor; IEA electronic annotation

Genes annotated directly (4):
- ANIA_05116 (tubulin-folding cofactor B): is active in, IBA
- eb1 (microtubule-binding protein BIM1): is active in, IBA | located in, IEA
- klpA: is active in, IEA
- alpA (protein alpA): colocalizes with, IBA

GO term: microtubule plus-end
The growing (plus) end of a microtubule. In vitro, microtubules polymerize more quickly at the plus end than at the minus end. In vivo, microtubule growth occurs only at the plus end, and the plus end switches between periods of growth and shortening, a behavior known as dynamic instability.
Identifier: GO:0035371
Synonyms: growing microtubule plus end; microtubule plus end
Parent terms: is a microtubule end
